Organism: Homo sapiens
Source: miEAA, NPInter mature

microRNAs (48):
hsa-miR-301b-3p, hsa-miR-7-2-3p, hsa-miR-217-5p, hsa-miR-205-5p, hsa-miR-429, hsa-miR-330-3p, hsa-miR-3666, hsa-miR-141-3p, hsa-miR-34c-5p, hsa-miR-223-3p, hsa-miR-6835-3p, hsa-miR-200a-5p, hsa-miR-149-3p, hsa-miR-23a-3p, hsa-miR-130b-3p, hsa-miR-143-3p, hsa-miR-449b-3p, hsa-miR-326, hsa-miR-4770, hsa-miR-96-5p, hsa-miR-501-3p, hsa-miR-301a-3p, hsa-miR-23b-3p, hsa-miR-3064-3p, hsa-miR-130a-3p,
hsa-miR-454-3p, hsa-miR-33a-3p, hsa-miR-376b-3p, hsa-miR-760, hsa-miR-152-3p, hsa-miR-876-5p, hsa-miR-186-3p, hsa-miR-502-5p, hsa-miR-449a, hsa-miR-1271-3p, hsa-miR-376a-3p, hsa-miR-4295, hsa-miR-6504-3p, hsa-miR-34a-3p, hsa-miR-23c, hsa-miR-182-3p, hsa-miR-154-3p, hsa-miR-3167, hsa-miR-708-3p, hsa-miR-6088, hsa-miR-370-3p, hsa-miR-487a-3p, hsa-miR-323a-3p

microRNA set: NONHSAG013802
